Leydig cell hypoplasia
Danio rerio, Alliance of Genome Resources disease annotations

A pseudohermaphroditism that has material basis in homozygous or compound heterozygous mutation in the LHCGR gene on chromosome 2p16.3.

Identifier: DOID:0112259
Synonyms: 46,XY Disorder of Sex Development Due To LH Defects; 46,XY disorder of sex development due to LH resistance or LHB deficiency; 46,XY disorder of sex development due to luteinizing hormone resistance or luteinizing hormone beta subunit deficiency; 46,XY DSD due to LH resistance or LHB deficiency; 46,XY DSD due to luteinizing hormone resistance or luteinizing hormone beta subunit deficiency; Leydig Cell Agenesis
Parent terms: is a autosomal recessive disease; is a pseudohermaphroditism; is a 46, XY Disorders of Sex Development
Evidence codes: IEA electronic annotation

Associated genes (1):
- lhcgr (luteinizing hormone/choriogonadotropin receptor): implicated via orthology, IEA based on LHCGR (Hsa)
